# MELK (maternal embryonic leucine zipper kinase)

Organism: Homo sapiens
Source: KEA3, prePPI library
Content: binding partners predicted by PrePPI

Interacting proteins (386):
ABL1, AKT1, AKT2, AKT3, ANKAR, ANKEF1, ANKFY1, ANKIB1, ANKK1, ANKMY2, ANKRD13C, ANKRD22, ANKRD26, ANKRD27, ANKRD28, ANKRD34B, ANKRD37, ANKRD39, ANKRD50, ANKS6, ANLN, ANP32B, ARAF, ASB6, ASB7,
ASZ1, AURKA, AURKB, AURKC, BABAM1, BARD1, BMX, BRAF, BRCA1, BTRC, BUB1, BUB1B, CAMK1, CAMK2A, CAMK2D, CAMKK1, CAMKK2, CCNA1, CCNA2, CCNB1, CCNB2, CCND1, CCND3, CCNE1, CCNE2,
CCNF, CCNG2, CCNT1, CDC20, CDC25A, CDC25B, CDC25C, CDC37, CDC5L, CDC7, CDCA7, CDK1, CDK11A, CDK11B, CDK13, CDK14, CDK16, CDK2, CDK4, CDK5, CDK5R1, CDK7, CDK8, CDK9, CDKL2,
CDKN2A, CDKN2C, CFAP43, CHAF1A, CHAF1B, CHEK1, CHEK2, CHUK, CIP2A, CIT, CKAP5, CKS1B, CKS2, CORO1C, CPAP, CSK, CSNK1A1, CSNK1A1L, CSNK1D, CSNK1E, CSNK1G1, CSNK1G3, CSNK2A1, CSNK2A2, CSNK2A3,
DAPK1, DAPK2, DAPK3, DCAF13, DDIAS, DTL, DYNC1I2, DYRK1A, ECT2, EGFR, EIF2AK1, EIF2AK2, EIF2AK4, EIF2S1, ELAVL1, EP300, EPHB2, ERBB2, ERBB3, EZR, FBXO43, FBXW11, FBXW2, FEM1A, FEM1C,
FES, FGFR2, FGR, FIGNL1, FYN, GABPB1, GNB1, GNB4, GPSM2, GRB2, GRK2, GRK4, GRK5, GRK6, GSK3A, GSK3B, H1-5, HACE1, HDAC1, HDAC2, HMMR, HNRNPA2B1, HNRNPM, HNRNPR, HSP90AB1,
IBTK, IKBKB, IKBKE, ILK, INSR, INVS, IRAK1, ITK, JAK1, JAK2, KALRN, KIF23, KIN, KNTC1, LATS1, LCK, LIMK1, LIMK2, LMNB1, LYN, MAK, MAP2K1, MAP2K2, MAP2K7, MAP3K1,
MAP3K14, MAP3K2, MAP3K20, MAP3K21, MAP3K3, MAP3K4, MAP3K5, MAP3K7, MAP3K8, MAP4K1, MAP4K2, MAP4K3, MAP4K4, MAP4K5, MAPK1, MAPK12, MAPK14, MAPK15, MAPK3, MAPK6, MAPK8, MAPK9, MAPKAPK2, MAPKAPK3, MAPKAPK5,
MARK2, MARK3, MARK4, MAST1, MAST2, MAST3, MASTL, MATK, MBP, MCM7, MELK, MIB1, MKNK1, MKNK2, MLST8, MRE11, MYLK, NDUFA9, NEDD1, NEK11, NEK2, NEK3, NEK4, NEK6, NEK9,
NFKB1, NFKBID, NFKBIZ, NIM1K, NMI, NRBP1, NUP43, OSTF1, OXSR1, PAICS, PAK1, PAK2, PAK4, PARP1, PBK, PDPK1, PDPK2P, PHIP, PHKG2, PIK3R3, PIK3R4, PIM1, PKMYT1, PKN1, PKN2,
PKN3, PLAUR, PLEKHF2, PLK1, PLK3, PLK4, POC1A, PPP1R12A, PPP1R16A, PPP1R27, PPP1R8, PPWD1, PRG2, PRKAA1, PRKACA, PRKACB, PRKAR1B, PRKAR2A, PRKAR2B, PRKCA, PRKCB, PRKCD, PRKCE, PRKCI, PRKCQ,
PRKCZ, PRKD1, PRKDC, PRKG1, PRKG2, PRKX, PRP4K, PRR11, PTK2, PTK2B, RAB12, RABL3, RAC1, RAD23B, RAD51, RAF1, RBBP4, RBL1, RBM45, RET, RHNO1, RHOA, RIPK2, ROCK1, RPL27A,
RPS6KA1, RPS6KA2, RPS6KA3, RPS6KA4, RPS6KA5, RPS6KB1, RPS6KB2, RUNX1T1, RYK, SCYL2, SCYL3, SF3B1, SFN, SIK3, SKIC8, SLC25A24, SLF1, SMAD3, SMU1, SNRK, SNRPD1, SPACA1, SRC, SRP9, SRPK1,
SRPK2, STAT1, STK11, STK16, STK17A, STK24, STK25, STK26, STK3, STK32C, STK38, STK4, STMN1, STRAP, SUMO2, SYNCRIP, TAF5, TAF5L, TAOK1, TAOK3, TARS1, TBC1D31, TEC, TGFBR1, TGFBR2,
THOC3, TLK1, TLK2, TMPO, TNK2, TONSL, TP53, TRIB1, TRIB3, TRIM28, TTK, TUBA1C, TYK2, ULK2, USP39, UTP18, VCP, VRK1, VRK2, WDR12, WDR5, WDR54, WDR62, WDR70, WDR76,
WEE1, WNK2, YES1, YWHAB, YWHAE, YWHAG, YWHAQ, YWHAZ, ZDHHC13, ZNF622, ZNG1A
